Organism: Homo sapiens
Source: Harmonizome dataset DISEASES Text-mining Gene-Disease Association Evidence Scores
Set type: disease
Association: gene-disease associations from automated text-mining of biomedical literature
Measurement: association by text-mining

Genes (87):
CD4, DNAJC28, NDUFB8, CWC15, DPYD, TNFRSF1B, CD79A, SIK1, ERVW-1, IFNB1, IARS1, CREB3L3, TNF, RCN1, CLCF1, CARD16, CYCS, MPLKIP, TAC1, UNC119, HCFC1, IL4I1, USO1, ALB, CABIN1,
ANO7L1, ACOT1, CD19, DBT, IFNA1, PRSS21, DCSTAMP, IGF2R, CD177, NCAM1, PML, ATF3, AVP, ZBTB48, B3GAT1, CD1C, B2M, SATB2, LYZ, CRP, DOCK8, DECR1, IFITM1, LAMP3, SH2D1A,
ADH5, CD274, TRIM37, AQP4, GAL, AIM2, AMFR, OR6B2, CD34, BMP2K, PSIP1, MED12, CD6, LRP5, LRBA, IFNA2, HTN3, CAV2, DCLK3, CD83, GNLY, CYP3A4, CD48, IL1RN, CSF2RA,
POMC, UNG, CD2, LMX1B, CCR5, RDH11, ITPA, TYMP, NPS, RECQL4, GAN, IL2RA

Gene set: herpes zoster
A viral infectious disease that results_in infection located_in nerve fiber, has_material_basis_in Human herpesvirus 3, which reactivates after appearing as chickenpox in childhood. The virus is transmitted_by direct contact with the rash, which can develop into chickenpox in newly-infected individuals. The infection has_symptom rash which is followed by blisters, has_symptom headache, has_symptom fever, has_symptom malaise, has_symptom itching, has_symptom burning pain, and has_symptom paresthesia. (Human Disease Ontology, DOID_8536)
